Organism: Homo sapiens
Source: Enrichr library Rare Diseases AutoRIF ARCHS4 Predictions
Set type: genes associated with a disease
Resource: https://amp.pharm.mssm.edu/geneshot/

Genes (200):
SUPT6H, HNRNPUL1, PTBP1, RNF40, SIN3A, TIMELESS, HNRNPA3, KHSRP, SSRP1, EEF2, ESPL1, CHERP, BAZ1B, EIF3A, DHX9, SRRM2, TENT4A, CHTF18, TPX2, YBX1, SMC1A, PRRC2B, NSD2, KDM5C, HNRNPU,
KIF11, PCNT, SLC7A1, DAZAP1, SPAG5, BAZ2A, ACIN1, NUP153, NCAPG2, PARP1, HCFC1, PABPC4, NUP188, PRRC2A, FBXL19, POLA1, SPEN, UHRF1, RFWD3, UBA2, CDCA2, TCF3, UBTF, BUB1, DDX42,
HDGF, GCN1, TOP2A, USP7, NUP205, KIF23, ANKRD52, POM121, ATXN2L, TAF15, BRD2, GATAD2A, KIFC1, CPSF7, SNRNP200, CKAP5, PPRC1, WNK1, ARID1A, NEMP1, SUPT16H, DIDO1, RRP1B, POLR2A, TASOR2,
KPNB1, YLPM1, BUB1B, PRR12, CBX2, EP400, TTLL12, NCAPG, MCM3, EIF4G1, KIF20A, PRPF19, TRIP12, MCM5, PPM1G, RACGAP1, ATAD2, UBAP2L, MTOR, NOP14, DDX11, STRN4, POLD1, SERBP1, ARHGAP11A,
VARS1, TMPO, MCM7, WDR5, LIG1, INTS1, EXO1, PRC1, HUWE1, RAI1, NCAPD2, SETD1A, MYBBP1A, POM121C, ZBTB12, CNOT3, NONO, TCF20, AP3D1, CDCA5, CNOT1, TICRR, CCNA2, GTF3C1, LMNB2,
SRRT, UBE2S, NCAPD3, SMC4, CHD4, RCC2, U2AF2, HASPIN, MCM2, CAD, CCNF, ASPM, EIF3B, TOPBP1, PRPF8, SMPD4, KMT2B, ASXL1, SMARCA4, XPO1, IPO5, RAVER1, SF3B3, TRIM28, NCAPH,
PKMYT1, IQGAP3, FANCI, LONP1, SF1, KIF4A, NSD1, SMARCD1, SMARCC1, NUP210, SPINDOC, MCM4, INCENP, CARM1, MTA1, HERC2, CDK5RAP2, LARP1, MCM3AP, DHX37, SETD5, FOXM1, CDC25A, ILF3, E2F1,
MDC1, KIF2C, PHRF1, HJURP, MAZ, H2AX, TRRAP, POLR1A, PRKDC, HEATR1, UBR4, POLE, LMNB1, CHAF1A, FUS, WDR62, TCOF1, SFPQ, HNRNPL, RANGAP1, HNRNPD, TACC3, MYBL2, MKI67, SRCAP

Gene list: KBG syndrome
